# regulation of synaptic transmission, GABAergic

Organism: Macaca mulatta
Source: Gene Ontology annotations
Aspect: biological process
Evidence codes: IBA biological aspect of ancestor; IEA electronic annotation

Any process that modulates the frequency, rate or extent of GABAergic synaptic transmission, the process of communication from a neuron to another neuron across a synapse using the neurotransmitter gamma-aminobutyric acid (GABA).

Genes annotated directly (2):
- PLCL1 (phospholipase C like 1 (inactive)): involved in, IBA
- PLCL2 (phospholipase C like 2): involved in, IEA; IBA

Genes annotated directly: involved in, IEA (5):
CLN3, CNTNAP4, NPAS4, SLC38A1, USP46

Further genes annotated to more specific terms (7):
- CRHR1 (corticotropin releasing hormone receptor 1)
- KIF5B (kinesin family member 5B)
- MDGA1 (MAM domain containing glycosylphosphatidylinositol anchor 1)
- NALCN (sodium leak channel, non-selective)
- NLGN2 (neuroligin 2)
- NPS (neuropeptide S)
- ZDHHC12 (zinc finger DHHC-type palmitoyltransferase 12)

Identifier: GO:0032228
Parent terms: is a modulation of chemical synaptic transmission
Regulates: regulates synaptic transmission, GABAergic
Child terms with annotated genes: negative regulation of synaptic transmission, GABAergic (1); positive regulation of synaptic transmission, GABAergic (6)
